# C-4-I

Organism: Homo sapiens
Source: Harmonizome dataset COSMIC Cell Line Gene CNV Profiles
Set type: cell line
Association: gene-cell line associations by copy number variation of gene across cell lines
Measurement: copy number variation by microarray

Low copy number (5):
HLA-DRB1, HLA-DRB6, HLA-DRB5, OR52N5, OR52N1
